GO term: protein import into nucleus
Species: Xenopus tropicalis
Database: Gene Ontology annotations
Description: The directed movement of a protein from the cytoplasm to the nucleus.
Identifier: GO:0006606
Synonyms: establishment of protein localization to nucleus; protein import into cell nucleus; protein nucleus import; protein transport from cytoplasm to nucleus
Parent terms: is a intracellular protein transport; is a protein localization to nucleus; is a import into nucleus; is a establishment of protein localization to organelle
Child terms with annotated genes: NLS-bearing protein import into nucleus (8)
Aspect: biological process
Evidence codes: IBA biological aspect of ancestor; IEA electronic annotation; ISS sequence or structural similarity

Genes annotated directly (2):
- hikeshi (heat shock protein nuclear import factor hikeshi): acts upstream of or within, ISS | involved in, IBA
- ran (RAN, member RAS oncogene family): acts upstream of or within, ISS; IEA | involved in, IBA

Genes annotated directly: acts upstream of or within, IEA (8):
- kpna1 (karyopherin alpha 1)
- kpna3 (karyopherin alpha 3 (importin alpha 4))
- kpna4 (karyopherin alpha 4 (importin alpha 3))
- tpr (translocated promoter region, nuclear basket protein)
- kpna6 (karyopherin alpha 6 (importin alpha 7))
- snupn (snurportin 1)
- kpna7 (karyopherin alpha 7 (importin alpha 8))
- kpna2 (karyopherin alpha-2 subunit like)

Genes annotated directly: acts upstream of or within, IEA | involved in, IBA (8):
- ipo13 (importin 13)
- ipo4 (importin 4)
- ipo5 (importin 5)
- kpnb1 (karyopherin (importin) beta 1)
- nutf2 (nuclear transport factor 2)
- tnpo1 (transportin 1)
- tnpo2 (transportin 2)
- tnpo3 (transportin 3)

Genes annotated directly: involved in, IBA (24):
- nup88 (nucleoporin 88kDa)
- pttg1ip (pituitary tumor-transforming 1 interacting protein, gene 1)
- pttg1ip2 (PTTG1IP family member 2)
- ipo11 (importin 11)
- nup93 (nucleoporin 93kDa)
- nup107 (nucleoporin 107kDa)
- ipo9 (importin 9)
- fam53c (family with sequence similarity 53 member C)
- nup188 (nucleoporin 188kDa)
- sprn (shadow of prion protein)
- ipo8 (importin 8)
- nup98 (nucleoporin 98)
- nup133 (nucleoporin 133kDa)
- heatr3 (HEAT repeat containing 3)
- nup62 (nucleoporin 62kDa)
- nup214 (nucleoporin 214)
- rpain (RPA interacting protein)
- ipo7 (importin 7)
- nup85 (nucleoporin 85kDa)
- nup153 (nucleoporin 153kDa)
- nup50 (nucleoporin 50kDa)
- sec13 (SEC13 homolog, nuclear pore and COPII coat complex component)
- fam53a (family with sequence similarity 53 member A)
- nup155 (nucleoporin 155kDa)

Further genes annotated to more specific terms (3):
gin1, nup54, ranbp2
